Organism: Danio rerio
Source: FishEnrichr library GO Biological Process GeneRIF Predicted zscore
Set type: genes predicted for the term from their co-expression with genes already linked to it

Genes (83):
- gas6 (growth arrest specific 6)
- cad (carbamoyl-phosphate synthetase 2, aspartate transcarbamylase, and dihydroorotase)
- plxnb2a.1 (plexin b2a, tandem duplicate 1)
- mthfd1b (methylenetetrahydrofolate dehydrogenase (NADP+ dependent) 1b)
- dtnba (dystrobrevin, beta a)
- efnb2b (ephrin B2b)
- dvl2 (dishevelled segment polarity protein 2)
- popdc1 (popeye domain cAMP effector 1)
- jam3b (junctional adhesion molecule 3b)
- smarca4a (SWI/SNF related BAF chromatin remodeling complex subunit ATPase 4a)
- dusp6 (dual specificity phosphatase 6)
- ajuba (ajuba LIM protein)
- mcamb (melanoma cell adhesion molecule b)
- amotl2a (angiomotin like 2a)
- cdh2 (cadherin 2, type 1, N-cadherin (neuronal))
- tnnt2a (troponin T type 2a (cardiac))
- ncaph (non-SMC condensin I complex, subunit H)
- unc45b (unc-45 myosin chaperone B)
- trpv4 (transient receptor potential cation channel, subfamily V, member 4)
- utp25 (UTP25 small subunit processor component)
- pard6gb (par-6 family cell polarity regulator gamma b)
- krt8 (keratin 8)
- dld (deltaD)
- rnf207b (ring finger protein 207b)
- tpm4a (tropomyosin 4a)
- slc16a1b (solute carrier family 16 member 1b)
- arf1 (ARF GTPase 1)
- gata6 (GATA binding protein 6)
- nkx2-5 (NK2 homeobox 5)
- kcnh6a (potassium voltage-gated channel subfamily H member 6a)
- ephb4b (eph receptor B4b)
- smo (smoothened, frizzled class receptor)
- popdc2 (popeye domain cAMP effector 2)
- tgfb2 (transforming growth factor, beta 2)
- pes1 (pescadillo ribosomal biogenesis factor 1)
- rock2a (rho-associated, coiled-coil containing protein kinase 2a)
- lama1 (laminin subunit alpha 1)
- ryk (receptor like tyrosine kinase)
- metap2b (methionyl aminopeptidase 2b)
- ctnna1 (catenin alpha 1)
- myo18ab (myosin XVIIIA b)
- actn2b (actinin, alpha 2b)
- ssrp1a (structure specific recognition protein 1a)
- yap1 (Yes1 associated transcriptional regulator)
- lrrc39 (leucine rich repeat containing 39)
- nppa (natriuretic peptide A)
- bmp10 (bone morphogenetic protein 10)
- fzd7a (frizzled class receptor 7a)
- inppl1a (inositol polyphosphate phosphatase like 1a)
- akt2 (AKT serine/threonine kinase 2)
- ruvbl2 (RuvB-like AAA ATPase 2)
- gpc4 (glypican 4)
- gspt1l (G1 to S phase transition 1, like)
- wls (Wnt ligand secretion mediator)
- fermt2 (FERM domain containing kindlin 2)
- sae1 (SUMO1 activating enzyme subunit 1)
- nolc1 (nucleolar and coiled-body phosphoprotein 1)
- ctnnb2 (catenin, beta 2)
- esco2 (establishment of sister chromatid cohesion N-acetyltransferase 2)
- cxadr (CXADR cell adhesion molecule)
- selenoh (selenoprotein H)
- nucleolin (nucleolin multifunctional protein)
- alcamb (activated leukocyte cell adhesion molecule b)
- tbx20 (T-box transcription factor 20)
- lamb1a (laminin subunit beta 1a)
- wnt5b (wingless-type MMTV integration site family, member 5b)
- ybx1 (Y box binding protein 1)
- pcna (proliferating cell nuclear antigen)
- hspb7 (heat shock protein family B (small) member 7)
- ldb3a (LIM domain binding 3a)
- myh10 (myosin, heavy chain 10, non-muscle)
- prpf8 (pre-mRNA processing factor 8)
- notch1b (notch receptor 1b)
- fbl (fibrillarin rRNA 2'-O-methyltransferase)
- ppp2r3a (protein phosphatase 2, regulatory subunit B'', alpha)
- foxc1a (forkhead box C1a)
- cers2b (ceramide synthase 2b)
- vclb (vinculin b)
- fgf3 (fibroblast growth factor 3)
- sulf1 (sulfatase 1)
- mical2a (microtubule associated monooxygenase, calponin and LIM domain containing 2a)
- vangl2 (VANGL planar cell polarity protein 2)
- ror2 (receptor tyrosine kinase-like orphan receptor 2)

Gene set: nuclear export (GO:0051168)
